generation of catalytic spliceosome for first transesterification step (GO:0000349)
Homo sapiens, miEAA, GO Annotations indirect mature

microRNAs (1):
- hsa-miR-544a
